FHL2
Homo sapiens, miEAA, miRTarBase mature

microRNAs (85):
hsa-let-7a-2-3p hsa-let-7c-3p hsa-let-7g-3p hsa-miR-10a-5p hsa-miR-10b-5p hsa-miR-122-5p hsa-miR-1236-3p hsa-miR-124-3p hsa-miR-1295b-5p hsa-miR-143-5p hsa-miR-147a hsa-miR-1912-3p hsa-miR-204-3p hsa-miR-2113 hsa-miR-223-5p hsa-miR-27a-3p hsa-miR-27b-3p hsa-miR-28-3p hsa-miR-3130-5p hsa-miR-3135b hsa-miR-3153 hsa-miR-3190-5p hsa-miR-339-5p hsa-miR-34c-3p hsa-miR-3652
hsa-miR-3662 hsa-miR-3926 hsa-miR-412-3p hsa-miR-4252 hsa-miR-4261 hsa-miR-4282 hsa-miR-4421 hsa-miR-4430 hsa-miR-4438 hsa-miR-4482-5p hsa-miR-4639-3p hsa-miR-4646-5p hsa-miR-4652-3p hsa-miR-4668-5p hsa-miR-4684-5p hsa-miR-4687-3p hsa-miR-4743-3p hsa-miR-4753-3p hsa-miR-4768-5p hsa-miR-4775 hsa-miR-4793-3p hsa-miR-493-5p hsa-miR-4999-3p hsa-miR-5010-3p hsa-miR-504-3p
hsa-miR-508-5p hsa-miR-513a-5p hsa-miR-548s hsa-miR-552-3p hsa-miR-5680 hsa-miR-5693 hsa-miR-5698 hsa-miR-5699-3p hsa-miR-574-5p hsa-miR-593-3p hsa-miR-6499-3p hsa-miR-6508-5p hsa-miR-6512-3p hsa-miR-6515-3p hsa-miR-661 hsa-miR-6720-5p hsa-miR-6732-3p hsa-miR-6733-5p hsa-miR-6739-5p hsa-miR-6754-3p hsa-miR-6794-3p hsa-miR-6809-3p hsa-miR-6818-3p hsa-miR-6818-5p hsa-miR-6833-3p
hsa-miR-6837-3p hsa-miR-6849-3p hsa-miR-6867-5p hsa-miR-6895-3p hsa-miR-7151-3p hsa-miR-764 hsa-miR-766-3p hsa-miR-7703 hsa-miR-7974 hsa-miR-8067
